microRNA set: GO0030644 cellular chloride ion homeostasis
Species: Rattus norvegicus
Database: miEAA, miRWalk GO mature

microRNAs (1):
- rno-miR-21-5p
